Disease: Severe congenital neutropenia due to JAGN1 deficiency
Species: Homo sapiens
Database: Orphanet rare diseases and associated genes
Description: Autosomal recessive severe congenital neutropenia due to JAGN1 deficiency is a rare, genetic, primary immunodeficiency disorder characterized by early-onset, recurrent, severe bacterial infections, granulopoiesis maturation arrest at the promyelocyte/myelocyte stage and markedly reduced absolute neutrophil counts, resulting from recessively inherited mutations in the JAGN1 gene. Mild facial dysmorphism (i.e. triangular face), short stature, failure to thrive, hypothyroidism, developmental delay, pancreatic insufficiency and coarctation of aorta, as well as bone and urogenital abnormalities, may also be associated.
Identifier: ORPHA:423384
Parent terms: is a Autosomal recessive severe congenital neutropenia; is a Syndrome with congenital neutropenia as a major feature

Associated genes (1):
- JAGN1 (jagunal vesicle mediated transporter 1): disease-causing germline mutation(s), PMID:25129144
